Organism: Homo sapiens
Source: Harmonizome dataset HuGE Navigator Gene-Phenotype Associations
Set type: phenotype
Association: gene-phenotype associations by automated GWAS curation
Measurement: genetic association by text-mining

Genes (135):
SUV39H1, CNR1, TNF, SELENOS, CELSR2, PLG, CD40LG, AKR1B1, PON2, GP1BA, CYP17A1, APOC3, FGB, CABCOCO1, ALDH2, GLO1, PRKCB, CETP, TIMP2, REN, MMP3, FN3K, SETD7, HFE, LPA,
RETN, SUV39H2, SLC22A3, PHACTR1, MBL2, KCNQ1, AGER, NAMPT, HMOX1, SLC30A8, F7, CDKN2A, HHEX, IGFBP1, PTGS2, SERPINE1, MMP9, KIF6, KCNJ11, ICAM4, PPARA, ADIPOQ, VKORC1, GSTT1, CFH,
GHRL, PEMT, MMP1, VDR, PPARG, ICAM1, AGT, GPX1, APOB, SERPINF1, ACE, PARL, ITGB3, PTPN1, HLA-DQA1, APOA1, LPL, PCSK9, PSRC1, AGTR1, HLA-DQB1, ADD1, ADAMTS13, ADRB1, LPAL2,
MMP2, LIPC, NQO1, FTO, SLC2A1, GRK4, SUMO4, SOD1, TIMP1, MOK, CCL5, VEGFA, ITGA2, NOS1AP, ARMS2, UCP2, GAS6, SLC2A10, APOE, CTLA4, F12, HP, TCF7L2, CCR5, CD40,
APOA4, PPARGC1A, SOD2, LIPG, HNF1A, NPY, F5, CDKAL1, CDKN2B-AS1, CAT, LEPR, TLR4, PRKAG2, ADH1B, SORT1, IL6, NOS3, PON1, VWF, MC4R, TXNIP, DDAH2, DRD1, TIMP3, AGTR2,
CYBA, EDN1, MTHFR, GSTM1, GCH1, ABCC8, AHSG, GSTP1, CDKN2B, NT5C2

Set: Diabetic Angiopathies
